Organism: Homo sapiens
Source: DGIdb

Targets (15):
- TUBA1A (tubulin alpha 1a): modulator; ChEMBL
- TUBA1B (tubulin alpha 1b): modulator; ChEMBL
- TUBA1C (tubulin alpha 1c): modulator; ChEMBL
- TUBA3C (tubulin alpha 3c): modulator; ChEMBL
- TUBA3E (tubulin alpha 3e): modulator; ChEMBL
- TUBA4A (tubulin alpha 4a): modulator; ChEMBL
- TUBB (tubulin beta class I): modulator; ChEMBL
- TUBB1 (tubulin beta 1 class VI): modulator; ChEMBL
- TUBB2A (tubulin beta 2A class IIa): modulator; ChEMBL
- TUBB2B (tubulin beta 2B class IIb): modulator; ChEMBL
- TUBB3 (tubulin beta 3 class III): modulator; ChEMBL
- TUBB4A (tubulin beta 4A class IVa): modulator; ChEMBL
- TUBB4B (tubulin beta 4B class IVb): modulator; ChEMBL
- TUBB6 (tubulin beta 6 class V): modulator; ChEMBL
- TUBB8 (tubulin beta 8 class VIII): modulator; ChEMBL

Compound: DAVUNETIDE
